RASSF9 (Homo sapiens): relations recorded in MSigDB transcription factor motif sets

RASSF9 has its expression controlled by ATP12A; EN1.